HNF1A (HNF1 homeobox A)
Homo sapiens, ChEA3 tissue library, hematopoietic

Content: genes co-expressed with the factor in samples of this tissue

Co-expressed genes (300):
CTD-2521M24.4, GJC1, COQ4, CCDC24, RP11-307A17.2, HES2, DDX25, C6orf141, MYT1L, CHDH, GGT6, EFCAB10, AC016712.1, IQANK1, ETF1P2, RP1-217P22.2, SMIM31, ZNF414, CPA4, CTRC, TRUB2, CHST6, ELL2P3, SRCIN1, PATJ,
RSPH1, ACOT12, SSTR2, VWA5B1, AF238378.7, INSYN1, CXCL1P1, RP11-456A14.1, CA6, CLDN25, EIF5P2, UBTFL3, PTGES3P5, RP4-724P12.2, ST6GALNAC2P1, RP11-44N17.2, OBSCN-AS1, WNT8A, RP11-118H4.3, RP11-79M21.3, RXFP3, CROCCP3, OR5AL1, SLC29A4, PTCD1,
SPEM2, RP4-666O22.3, RP11-667M19.5, NPFFR1, SPOCD1, MARK2P4, RP11-223J15.2, MTCO2P5, MRPS28, OR5AC2, OR2AL1P, PGAM1P13, RP11-561N12.8, SLC7A14, AC008914.1, HMGB1P39, CIMIP5, RP11-428I12.1, RP11-810H18.1, AC073551.1, OR4A18P, PIGPP4, XDH, LYZL4, EPPIN,
MOK, RP11-25D10.2, OR4K6P, POU2F3, IL17RD, RP11-616K6.1, USHBP1, FTLP3, VN1R4, OR51A4, KLHL26, RP11-104H15.12, SLC28A2, RP11-244E17.1, RP11-429A20.2, DENND2C, TMEM213, P2RX5-TAX1BP3, RP11-397K18.1, CATSPER2, WFDC8, TRIM63, LIPF, ADAM7, RP11-787P24.4,
DRAXIN, SYNPO2L, AC060834.2, IGHVII-20-3, KCNJ5, PDE4C, FAM177A1, RP11-278J20.2, KRTAP2-2, TSPAN10, COQ6, CDH15, RP11-174C7.1, GLB1L3, AC009274.6, TIPE1, LCE2B, RPL21P135, LRRC74B, CNKSR3, SH2D3A, RP11-1037D22.1, LRRD1, GALNT16, PRAMEF30P,
ZNF556, RP11-96F8.1, CH17-60O17.11, IGHVII-44-2D, GSDMB, AP5S1, GREB1, DMWD, PRELID3A, KLF2P4, BPHL, MOGAT3, CCDC27, TFAP4, CPT1C, RP11-68D16.2, SPATA1, GSTT4, CTC-281F24.3, FAM90A27P, PIGR, THAP12P4, ZNF969P, CFL1P8, DNAL1,
REEP2, PRKN, RP11-382D8.5, LGSN, ZNF483, GAPDHP15, ERN2, RP11-101E19.7, TRPV3, ADAM29, RP11-548K12.3, SPATA17, SLC60A2, MARVELD3, SLC24A2, TYRO3, PPP5D1P, LLNLF-18A12.1, RPS6P8, SLC6A11, NOP56P2, PLPP2, ANKRD30BP2, ZNF793, PCDHB1,
CATSPERB, TCF23, AC093826.1, PROM2, TNNT2, HMGB3P27, DOCK8-AS1, PRSS27, C3orf70, AS3MT, CATSPER2P1, SAMD5, WIZP1, LGI1, ACBD7, HTR3B, CA5A, RP11-175P13.3, RNF207, TTC16, DBP, MOBP, RPS3AP32, TMEM78, ZNF843,
AP002962.1, HAP1, AC004076.7, SAGE4P, PLA2G4C, CFAP54, TRPM6, RP11-28B23.1, EIF5AP2, BNIP3P28, CATIP, HAMP, ACSM2A, KCNJ16, DBX1, FITM2, LCTL, RP11-339F13.2, ARHGEF4, ZSCAN31, KRTAP13-4, ODAPH, RPL14P1, TTL, CX3CL1,
TACC2, PECR, ICE2P2, RP11-440D17.2, RP11-771F20.1, RPS20P22, AC073065.3, RP11-139G7.1, AGTR2, SLC1A6, CTC-543D15.1, RSPH10B, GTF2IRD1, ZNF19, MTND4P30, TMC2, RP11-195C7.2, RBM22P2, ARHGAP29, LEP, AC009967.3, ZNF774, ZNF382, SHH, OLA1P1,
PCDHGA8, C14orf39, KRTAP7-1, DACT3, RP11-529J17.5, AC005042.1, AC006499.9, AC007322.5, AC008622.1, AC008641.1, AC011380.1, AC012363.1, AC016734.1, AC018902.1, AC022210.1, AC026449.1, AC055866.1, AC069499.1, AC073130.2, AC091304.1, AC098784.1, AC104581.1, AC105009.1, AC126407.1, AL049872.1,
AL138751.1, AL158839.1, AL356135.1, AP001888.1, CR759815.1, CR847794.1, CT476828.15, CT476828.7, CT476828.8, CTD-2031P19.4, GU182354.5, GU182358.3, HCG19P, IGHD1-1, IGHD1-14, IGHD1-20, IGHD1-26, IGHD1-7, IGHD1OR15-1A, IGHD1OR15-1B, IGHD2-21, IGHD4-11, IGHD4-17, IGHD4-23, IGHD4-4
